RET (ret proto-oncogene)
Homo sapiens, KEA3, BioGRID 2021 library

Content: binding partners from BioGRID

Interacting proteins (121):
- DUSP26 (dual specificity phosphatase 26)
- ROR2 (ROR family WNT receptor 2)
- NCK2 (NCK adaptor protein 2)
- SYAP1 (synapse associated protein 1)
- HSP90AA1 (heat shock protein 90 alpha family class A member 1)
- NIBAN2 (niban apoptosis regulator 2)
- GAB1 (GRB2 associated binding protein 1)
- HNRNPD (heterogeneous nuclear ribonucleoprotein D)
- PTPN13 (protein tyrosine phosphatase non-receptor type 13)
- PTPRR (protein tyrosine phosphatase receptor type R)
- TULP3 (TUB like protein 3)
- EGFR (epidermal growth factor receptor)
- PTPN1 (protein tyrosine phosphatase non-receptor type 1)
- FAF2 (Fas associated factor family member 2)
- VRK2 (VRK serine/threonine kinase 2)
- MACO1 (macoilin 1)
- PIK3R1 (phosphoinositide-3-kinase regulatory subunit 1)
- SHC1 (SHC adaptor protein 1)
- DOK5 (docking protein 5)
- NOTCH3 (notch receptor 3)
- BAIAP2 (BAR/IMD domain containing adaptor protein 2)
- SRC (SRC proto-oncogene, non-receptor tyrosine kinase)
- GPRIN1 (G protein regulated inducer of neurite outgrowth 1)
- MIB1 (MIB E3 ubiquitin protein ligase 1)
- FRS2 (fibroblast growth factor receptor substrate 2)
- LRRK1 (leucine rich repeat kinase 1)
- NRTN (neurturin)
- LLGL1 (LLGL scribble cell polarity complex component 1)
- ERBIN (erbb2 interacting protein)
- SORT1 (sortilin 1)
- NUMB (NUMB endocytic adaptor protein)
- RET (ret proto-oncogene)
- ZBTB48 (zinc finger and BTB domain containing 48)
- PTK7 (protein tyrosine kinase 7 (inactive))
- SGTB (small glutamine rich tetratricopeptide repeat co-chaperone beta)
- PHACTR4 (phosphatase and actin regulator 4)
- GRB2 (growth factor receptor bound protein 2)
- ARC (activity regulated cytoskeleton associated protein)
- TGFBR1 (transforming growth factor beta receptor 1)
- CLU (clusterin)
- SHANK2 (SH3 and multiple ankyrin repeat domains 2)
- DHCR24 (24-dehydrocholesterol reductase)
- ERBB2 (erb-b2 receptor tyrosine kinase 2)
- VANGL2 (VANGL planar cell polarity protein 2)
- CKB (creatine kinase B)
- ZCCHC8 (zinc finger CCHC-type containing 8)
- SHC4 (SHC adaptor protein 4)
- GPRIN3 (GPRIN family member 3)
- PDLIM7 (PDZ and LIM domain 7)
- FBXO7 (F-box protein 7)
- NUMBL (NUMB like endocytic adaptor protein)
- CHP1 (calcineurin like EF-hand protein 1)
- CDH2 (cadherin 2)
- CRK (CRK proto-oncogene, adaptor protein)
- PLXNB2 (plexin B2)
- LNPK (lunapark, ER junction formation factor)
- NTRK1 (neurotrophic receptor tyrosine kinase 1)
- PTK6 (protein tyrosine kinase 6)
- PEA15 (proliferation and apoptosis adaptor protein 15)
- APP (amyloid beta precursor protein)
- IGF1R (insulin like growth factor 1 receptor)
- PEAK1 (pseudopodium enriched atypical kinase 1)
- GRB10 (growth factor receptor bound protein 10)
- KYNU (kynureninase)
- AIP (AHR interacting HSP90 co-chaperone)
- CTNND1 (catenin delta 1)
- ANKLE2 (ankyrin repeat and LEM domain containing 2)
- PCDH7 (protocadherin 7)
- CYFIP1 (cytoplasmic FMR1 interacting protein 1)
- NEDD4 (NEDD4 E3 ubiquitin protein ligase)
- NOTCH2NLA (notch 2 N-terminal like A)
- ANK3 (ankyrin 3)
- BAG6 (BAG cochaperone 6)
- ICE2 (interactor of little elongation complex ELL subunit 2)
- PCDH19 (protocadherin 19)
- PLCG1 (phospholipase C gamma 1)
- NF2 (NF2, moesin-ezrin-radixin like (MERLIN) tumor suppressor)
- GFRA1 (GDNF family receptor alpha 1)
- UNC5B (unc-5 netrin receptor B)
- RAB3GAP1 (RAB3 GTPase activating protein catalytic subunit 1)
- IKBKG (inhibitor of nuclear factor kappa B kinase regulatory subunit gamma)
- MARK2 (microtubule affinity regulating kinase 2)
- MAPK1 (mitogen-activated protein kinase 1)
- PTPRF (protein tyrosine phosphatase receptor type F)
- FAT1 (FAT atypical cadherin 1)
- MAPK3 (mitogen-activated protein kinase 3)
- DOK6 (docking protein 6)
- PRKAR2A (protein kinase cAMP-dependent type II regulatory subunit alpha)
- EPN1 (epsin 1)
- TXNL4A (thioredoxin like 4A)
- DOK1 (docking protein 1)
- ADAM10 (ADAM metallopeptidase domain 10)
- RAPH1 (Ras association (RalGDS/AF-6) and pleckstrin homology domains 1)
- SYNCRIP (synaptotagmin binding cytoplasmic RNA interacting protein)
- SEL1L (SEL1L adaptor subunit of SYVN1 ubiquitin ligase)
- EPCAM (epithelial cell adhesion molecule)
- STAT3 (signal transducer and activator of transcription 3)
- CAMLG (calcium modulating ligand)
- FANCD2 (FA complementation group D2)
- SPINT2 (serine peptidase inhibitor, Kunitz type 2)
- PTK2 (protein tyrosine kinase 2)
- CTNNB1 (catenin beta 1)
- SMN1 (survival of motor neuron 1, telomeric)
- NRP1 (neuropilin 1)
- PTPRA (protein tyrosine phosphatase receptor type A)
- LRIG2 (leucine rich repeats and immunoglobulin like domains 2)
- GDNF (glial cell derived neurotrophic factor)
- NCSTN (nicastrin)
- CRKL (CRK like proto-oncogene, adaptor protein)
- ITM2C (integral membrane protein 2C)
- DOK2 (docking protein 2)
- CBL (Cbl proto-oncogene)
- CERS2 (ceramide synthase 2)
- CBLC (Cbl proto-oncogene C)
- GRB7 (growth factor receptor bound protein 7)
- NOTCH2 (notch receptor 2)
- DOK4 (docking protein 4)
- H3C1 (H3 clustered histone 1)
- BASP1 (brain abundant membrane attached signal protein 1)
- MCRS1 (microspherule protein 1)
- PCDHGB5 (protocadherin gamma subfamily B, 5)
